Transcription factor: GLI1 (GLI family zinc finger 1)
Species: Homo sapiens
Database: ChEA3 tissue library, osteoblast
Content: genes co-expressed with the factor in samples of this tissue

Co-expressed genes (300):
GLIPR2, KCTD15, ZNF711, CDC42EP1, PYCR1, MTHFD2, INHBE, FHL3, PCK2, MARS1, NACAD, YARS1, CHAC1, C19orf73, SLC1A4, MSC, CEBPG, LZTS1, BGN, MAGED4B, CEP41, ARHGEF2, ASNS, KCNG1, SLC1A5,
MEX3B, TGFB1I1, RIOX2, PHGDH, ZBED4, ADM2, SERPINH1, MRTFA, POLR3D, SLC38A1, HACD2, DUSP8, GPT2, SIX1, LINC02693, FGFRL1, ARHGAP42, CTAGE11P, MICALL1, TIMM44, BCL11A, ULBP1, HES1, GDF10, AC012512.1,
CABLES1, MAP10, COL5A2, NIPA2, GALNT10, SSC4D, ME1, MAGED4, RP11-722G7.1, XBP1, PJA1, FABP5P14, WASH4P, OSBPL6, SLC25A1P5, SLCO2A1, TAGLN, BLTP3A, B3GALT6, RBP1, SHISA2, LL0XNC01-240C2.1, SLC7A1, PSPH, TMEM268,
GNA12, KMT5A, SOX11, MYH10, SLC6A9, SLC25A15, SARS1, INPP5F, ST6GAL2, FCF1P2, PPP1R8, ABC7-42404400C24.1, EPHB4, ARL4D, RP11-989E6.13, BCL9, EPHB2, MTNAP1, ZIC2, SRPRB, C17orf107, COL5A1, TDG, ZIC5, MTX1LP,
C17orf100, YIF1A, SFMBT2, TEAD2, COX10, TMEM81, TUBB2A, TARS1, TTLL2, NXN, CHST10, LTC4S, ZNF146, TFCP2, NECTIN1, SEPTIN5, BEND3, H2BW2, NUDT10, NT5DC2, ZNF821, ZFP69B, RP11-79D8.2, ACTN1, ISG20L2,
SLC27A4, FSTL3, FZD9, SOWAHB, NFYA, MAGED2, PPP1R15B, EFNA4, ZNF670, GCSAM, TRIM67, DPRXP6, ZMAT4, BLMH, TSEN15, CKLF-CMTM1, GEMIN8P4, MSX2, DUSP16, RNF152, CREB3L1, XKR6, PCDHGC3, LRP4, ABC13-48559800H2.1,
ST3GAL2, R3HDM4, MICAL2, TRAM1L1, TES, PKNOX2, BNIP3P17, WARS1, FBXO45, SGPL1, NCOA5, FBLL1, RDX, SPARC, ELAC1, CCNJL, PSAT1, PLEKHO1, MMP16, CTC-756D1.1, RP11-149F8.3, FNBP1L, FBLIM1, RP11-550F7.1, ZSCAN21,
KLHL4, SNAI2, NREP, MINAR1, CASKIN2, WDR1, TET3, DDX31, BRD3, FAR1, AP000619.5, ASPN, HNRNPCP1, ACHE, GNB1, FOXC2, E2F3, PDCD11, RP11-178C3.8, PCDHB3, CTH, EIF4EBP1, METTL4, ZNF30, HSPA13,
CSMD2, DIRAS3, NARS1, RNF41, TRIM24, LYSMD1, FAM220A, TGFB2, MFAP2, AADAT, EDA, AC087650.1, CHST6, CARS1, CTD-2027I19.2, STRAP, RP11-77K12.5, FAM53A, PIGW, PHLDB2, UBTF, EI24, COX7A2P1, MARS2, CNN1,
PLP2, BCAR3, GLRA4, ZIM2, AIMP2, HMGB1P30, ROGDI, RRN3, ACTR2, POSTN, WNK3, GPC1, KPNA3, URB2, CHORDC2P, BMP1, DES, ADAM12, C5orf24, NHSL3, C8orf48, TLL1, ZNF764, SEMA3D, NKIRAS2,
MTMR2, NHSL1, ALKBH8, PRSS35, FSCN1, SMIM22, HARBI1, SYT6, SDC3, SMIM13, CSNK2A1, DNM3, FOXO3B, RP5-1028K7.3, WBP1LP2, DBN1, TRAC, GZF1, TPM4, GPHN, ORC5, TUBA1A, AC068134.10, FOXJ2, RP11-250H24.6,
DNAJB11, ANKRD11, SLC38A12, EIF3J, LSM11, DDX21, C1orf74, PWP2, CCNJ, SLC35A4, DACT1, ZNF202, CHSY3, TGFB1, RP11-874G11.1, FAM89B, ZNF285, DYNC1LI1, CBL, SFRP2, TFAP2B, PDLIM7, GALNT8, RHOC, MYL9
